GO term: cell maturation
Species: Homo sapiens
Database: Gene Ontology annotations
Description: The cellular developmental process, independent of morphogenetic (shape) change, that is required for a specific cell to attain its fully functional state.
Identifier: GO:0048469
Parent terms: is a cellular developmental process; is a anatomical structure maturation; part of cell development
Child terms with annotated genes: oocyte maturation (22); epithelial cell maturation (4); oocyte construction (6); osteoclast maturation (1); platelet maturation (1); neuron maturation (33); erythrocyte maturation (6); sperm capacitation (31)
Aspect: biological process
Evidence codes: IDA direct assay; IEA electronic annotation; IEP expression pattern; ISS sequence or structural similarity

Genes annotated directly (5):
- AXL (AXL receptor tyrosine kinase): involved in, IEP (occurs in dendritic cell; happens during cellular response to interferon-alpha) PMID:19657094
- RXRA (retinoid X receptor alpha): involved in, IDA PMID:9568716
- PPARG (peroxisome proliferator activated receptor gamma): involved in, IDA PMID:9568716
- RFX3 (regulatory factor X3): involved in, IEA; ISS PMID:20413507
- IL21 (interleukin 21): involved in, IDA PMID:14635054

Genes annotated directly: involved in, ISS (5):
- CCL19 (C-C motif chemokine ligand 19)
- CCL21 (C-C motif chemokine ligand 21)
- HES5 (hes family bHLH transcription factor 5)
- LHX6 (LIM homeobox 6)
- VEGFA (vascular endothelial growth factor A)

Further genes annotated to more specific terms (102):
- ABHD2 (abhydrolase domain containing 2, acylglycerol lipase)
- ACTL6B (actin like 6B)
- ADGRB3 (adhesion G protein-coupled receptor B3)
- AGRN (agrin)
- ANG (angiogenin)
- ANKS1A (ankyrin repeat and sterile alpha motif domain containing 1A)
- APP (amyloid beta precursor protein)
- B4GALT5 (beta-1,4-galactosyltransferase 5)
- B4GALT6 (beta-1,4-galactosyltransferase 6)
- BAP1 (BRCA1 associated deubiquitinase 1)
- BSPH1 (binder of sperm protein homolog 1)
- C1QA (complement C1q A chain)
- C3 (complement C3)
- CABYR (calcium binding tyrosine phosphorylation regulated)
- CATSPER1 (cation channel sperm associated 1)
- CATSPER2 (cation channel sperm associated 2)
- CATSPER3 (cation channel sperm associated 3)
- CATSPER4 (cation channel sperm associated 4)
- CATSPERB (catsper channel auxiliary subunit beta)
- CATSPERD (catsper channel auxiliary subunit delta)
- CATSPERE (catsper channel auxiliary subunit epsilon)
- CATSPERG (catsper channel auxiliary subunit gamma)
- CATSPERH (catsper channel auxiliary subunit eta)
- CATSPERQ (catsper channel auxiliary subunit theta)
- CATSPERT (catsper channel auxiliary subunit tau)
- CATSPERZ (catsper channel auxiliary subunit zeta)
- CCNB1 (cyclin B1)
- CCR6 (C-C motif chemokine receptor 6)
- CFTR (CF transmembrane conductance regulator)
- CLN5 (CLN5 lysosomal BMP synthase)
- CNTN2 (contactin 2)
- CNTNAP2 (contactin associated protein 2)
- CX3CL1 (C-X3-C motif chemokine ligand 1)
- DEFB1 (defensin beta 1)
- DLG2 (discs large MAGUK scaffold protein 2)
- EDN1 (endothelin 1)
- EDNRA (endothelin receptor type A)
- EFCAB9 (EF-hand calcium binding domain 9)
- ELSPBP1 (epididymal sperm binding protein 1)
- EPHA8 (EPH receptor A8)
- EREG (epiregulin)
- FARP2 (FERM, ARH/RhoGEF and pleckstrin domain protein 2)
- G6PD (glucose-6-phosphate dehydrogenase)
- HEATR3 (HEAT repeat containing 3)
- IQCF1 (IQ motif containing F1)
- KCNB1 (potassium voltage-gated channel subfamily B member 1)
- KCNIP2 (potassium voltage-gated channel interacting protein 2)
- KDM1A (lysine demethylase 1A)
- LGI4 (leucine rich repeat LGI family member 4)
- LRRC7 (leucine rich repeat containing 7)
- LSM14B (LSM family member 14B)
- MOS (MOS proto-oncogene, serine/threonine kinase)
- MTCH1 (mitochondrial carrier 1)
- MYOC (myocilin)
- NDRG4 (NDRG family member 4)
- NEMP1 (nuclear envelope integral membrane protein 1)
- NKX6-1 (NK6 homeobox 1)
- NPPC (natriuretic peptide C)
- NPR2 (natriuretic peptide receptor 2)
- NRCAM (neuronal cell adhesion molecule)
- OOSP2 (oocyte secreted protein 2)
- P2RX5 (purinergic receptor P2X 5)
- PABPC1L (poly(A) binding protein cytoplasmic 1 like)
- PABPC4L (poly(A) binding protein cytoplasmic 4 like)
- PCSK4 (proprotein convertase subtilisin/kexin type 4)
- PDE3A (phosphodiesterase 3A)
- PICK1 (protein interacting with PRKCA 1)
- PLD6 (phospholipase D family member 6)
- PLEK2 (pleckstrin 2)
- PRKACA (protein kinase cAMP-activated catalytic subunit alpha)
- RAB24 (RAB24, member RAS oncogene family)
- RND1 (Rho family GTPase 1)
- ROPN1 (rhophilin associated tail protein 1)
- ROPN1B (rhophilin associated tail protein 1B)
- ROPN1L (rhophilin associated tail protein 1 like)
- RXFP2 (relaxin family peptide receptor 2)
- SCARF1 (scavenger receptor class F member 1)
- SCLT1 (sodium channel and clathrin linker 1)
- SEMG1 (semenogelin 1)
- SEMG2 (semenogelin 2)
- SIX3 (SIX homeobox 3)
- SLC26A3 (solute carrier family 26 member 3)
- SLC26A6 (solute carrier family 26 member 6)
- SLFN14 (schlafen family member 14)
- SMIM45 (small integral membrane protein 45)
- SPTBN4 (spectrin beta, non-erythrocytic 4)
- SRRM4 (serine/arginine repetitive matrix 4)
- TDRD1 (tudor domain containing 1)
- TDRD5 (tudor domain containing 5)
- TDRD6 (tudor domain containing 6)
- TDRD7 (tudor domain containing 7)
- TDRKH (tudor and KH domain containing)
- TMEM79 (transmembrane protein 79)
- TUBB8 (tubulin beta 8 class VIII)
- TUT4 (terminal uridylyl transferase 4)
- TUT7 (terminal uridylyl transferase 7)
- WASHC5 (WASH complex subunit 5)
- YTHDF2 (YTH N6-methyladenosine RNA binding protein F2)
- ZAR1 (zygote arrest 1)
- ZAR1L (zygote arrest 1 like)
- ZBTB7A (zinc finger and BTB domain containing 7A)
- ZMYND12 (zinc finger MYND-type containing 12)
